Organism: Homo sapiens
Source: Probes & Drugs

Targets (4):
- PPARG (peroxisome proliferator activated receptor gamma): biochemical pActivity 5.36
- NCOR2 (nuclear receptor corepressor 2): biochemical pActivity 5.36
- NR2E3 (nuclear receptor subfamily 2 group E member 3): biochemical pActivity 5.35
- TDP1 (tyrosyl-DNA phosphodiesterase 1): biochemical pActivity 4.3

Compound: PD120243
